Organism: Homo sapiens
Source: Enrichr library PFOCR Pathways 2023
Set type: genes read from a pathway figure of a published paper
Resource: https://pfocr.wikipathways.org/

Genes (9):
GRIN1, STAT1, TFAP2A, EPB41, SCG2, NR1H4, IL1RAPL2, PRL, STAT3

Set: PMC4591983 F6
Study: PMC4591983
